GO term: retrograde transport, vesicle recycling within Golgi
Species: Rattus norvegicus
Database: Gene Ontology annotations
Description: The retrograde movement of substances within the Golgi, mediated by COP I vesicles. Cis-Golgi vesicles are constantly moving forward through the Golgi stack by cisternal progression, eventually becoming trans-Golgi vesicles. They then selectively transport membrane and luminal proteins from the trans- to the medial-Golgi while leaving others behind in the trans-Golgi cisternae; similarly, they selectively move proteins from the medial- to the cis-Golgi.
Identifier: GO:0000301
Synonyms: retrograde (vesicle recycling within Golgi) transport
Parent terms: is a intra-Golgi vesicle-mediated transport
Aspect: biological process
Evidence codes: IBA biological aspect of ancestor; IEA electronic annotation; IMP mutant phenotype; ISO sequence orthology; ISS sequence or structural similarity

Genes annotated directly (7):
- Cog1 (component of oligomeric golgi complex 1): involved in, IEA; ISO
- Cog2 (component of oligomeric golgi complex 2): involved in, IEA; ISO
- Cog4 (component of oligomeric golgi complex 4): involved in, IBA; ISO
- Cog6 (component of oligomeric golgi complex 6): involved in, ISS; IBA; ISO
- Cux1 (cut-like homeobox 1): involved in, IMP PMID:15718469
- Dop1a (DOP1 leucine zipper like protein A): involved in, IBA
- Golga5 (golgin A5): involved in, IMP PMID:15718469; IBA

Genes annotated directly: involved in, ISO (4):
- Cog3 (component of oligomeric golgi complex 3)
- Cog5 (component of oligomeric golgi complex 5)
- Cog8 (component of oligomeric golgi complex 8)
- Cog7 (component of oligomeric golgi complex 7)
